# LCK (LCK proto-oncogene, Src family tyrosine kinase)

Organism: Homo sapiens
Source: KEA3, PIPs library
Content: binding partners predicted by PIPs

Interacting proteins (131):
- ABL1 (ABL proto-oncogene 1, non-receptor tyrosine kinase)
- ABL2 (ABL proto-oncogene 2, non-receptor tyrosine kinase)
- ACP1 (acid phosphatase 1)
- ACTG1 (actin gamma 1)
- AHNAK (AHNAK nucleoprotein)
- ARAF (A-Raf proto-oncogene, serine/threonine kinase)
- BLNK (B cell linker)
- BMX (BMX non-receptor tyrosine kinase)
- BTK (Bruton tyrosine kinase)
- CALM2 (calmodulin 2)
- CARS1 (cysteinyl-tRNA synthetase 1)
- CBL (Cbl proto-oncogene)
- CBLB (Cbl proto-oncogene B)
- CCNB1 (cyclin B1)
- CCND1 (cyclin D1)
- CD2 (CD2 molecule)
- CD22 (CD22 molecule)
- CD247 (CD247 molecule)
- CD3D (CD3 delta subunit of T-cell receptor complex)
- CD3E (CD3 epsilon subunit of T-cell receptor complex)
- CD3G (CD3 gamma subunit of T-cell receptor complex)
- CD40LG (CD40 ligand)
- CD5 (CD5 molecule)
- CD79B (CD79b molecule)
- CREBBP (CREB binding lysine acetyltransferase)
- CRKL (CRK like proto-oncogene, adaptor protein)
- CSK (C-terminal Src kinase)
- CXCR4 (C-X-C motif chemokine receptor 4)
- DBNL (drebrin like)
- DEF6 (DEF6 guanine nucleotide exchange factor)
- DLG2 (discs large MAGUK scaffold protein 2)
- DOK1 (docking protein 1)
- DUSP1 (dual specificity phosphatase 1)
- DUSP10 (dual specificity phosphatase 10)
- DUSP16 (dual specificity phosphatase 16)
- DUSP2 (dual specificity phosphatase 2)
- DUSP3 (dual specificity phosphatase 3)
- DUSP4 (dual specificity phosphatase 4)
- DUSP6 (dual specificity phosphatase 6)
- EGFR (epidermal growth factor receptor)
- EPOR (erythropoietin receptor)
- F3 (coagulation factor III, tissue factor)
- FGR (FGR proto-oncogene, Src family tyrosine kinase)
- FLNA (filamin A)
- FYN (FYN proto-oncogene, Src family tyrosine kinase)
- GLRA1 (glycine receptor alpha 1)
- GRAP (GRB2 related adaptor protein)
- GRAP2 (GRB2 related adaptor protein 2)
- GRB2 (growth factor receptor bound protein 2)
- GRIA1 (glutamate ionotropic receptor AMPA type subunit 1)
- GRIN2A (glutamate ionotropic receptor NMDA type subunit 2A)
- GSK3A (glycogen synthase kinase 3 alpha)
- H1-2 (H1.2 linker histone, cluster member)
- HCK (HCK proto-oncogene, Src family tyrosine kinase)
- HNRNPK (heterogeneous nuclear ribonucleoprotein K)
- HPCA (hippocalcin)
- HSF1 (heat shock transcription factor 1)
- IFNAR1 (interferon alpha and beta receptor subunit 1)
- IGHA1 (immunoglobulin heavy constant alpha 1)
- IL2RB (interleukin 2 receptor subunit beta)
- INSL3 (insulin like 3)
- INSR (insulin receptor)
- ITK (IL2 inducible T cell kinase)
- JAK1 (Janus kinase 1)
- JAK2 (Janus kinase 2)
- JUN (Jun proto-oncogene, AP-1 transcription factor subunit)
- KDR (kinase insert domain receptor)
- KHDRBS1 (KH RNA binding domain containing, signal transduction associated 1)
- KIT (KIT proto-oncogene, receptor tyrosine kinase)
- KLK3 (kallikrein related peptidase 3)
- LAT (linker for activation of T cells)
- LCP2 (lymphocyte cytosolic protein 2)
- LPXN (leupaxin)
- LTK (leukocyte receptor tyrosine kinase)
- LYN (LYN proto-oncogene, Src family tyrosine kinase)
- MAP2K1 (mitogen-activated protein kinase kinase 1)
- MAP2K2 (mitogen-activated protein kinase kinase 2)
- MAP4K1 (mitogen-activated protein kinase kinase kinase kinase 1)
- MAPK3 (mitogen-activated protein kinase 3)
- MATK (megakaryocyte-associated tyrosine kinase)
- ME2 (malic enzyme 2)
- MKNK1 (MAPK interacting serine/threonine kinase 1)
- NAPG (NSF attachment protein gamma)
- NCK1 (NCK adaptor protein 1)
- NCK2 (NCK adaptor protein 2)
- NIBAN2 (niban apoptosis regulator 2)
- NRAS (NRAS proto-oncogene, GTPase)
- PDGFRA (platelet derived growth factor receptor alpha)
- PDGFRB (platelet derived growth factor receptor beta)
- PIK3R4 (phosphoinositide-3-kinase regulatory subunit 4)
- PLCG1 (phospholipase C gamma 1)
- PRLR (prolactin receptor)
- PTK2B (protein tyrosine kinase 2 beta)
- PTPN11 (protein tyrosine phosphatase non-receptor type 11)
- PTPN2 (protein tyrosine phosphatase non-receptor type 2)
- PTPN6 (protein tyrosine phosphatase non-receptor type 6)
- PTPRC (protein tyrosine phosphatase receptor type C)
- RAF1 (Raf-1 proto-oncogene, serine/threonine kinase)
- RASA1 (RAS p21 protein activator 1)
- RPS6KA2 (ribosomal protein S6 kinase A2)
- RPS6KA3 (ribosomal protein S6 kinase A3)
- SH2B3 (SH2B adaptor protein 3)
- SH2D1A (SH2 domain containing 1A)
- SH2D2A (SH2 domain containing 2A)
- SH3BP2 (SH3 domain binding protein 2)
- SHB (SH2 domain containing adaptor protein B)
- SIGLEC10 (sialic acid binding Ig like lectin 10)
- SLA (Src like adaptor)
- SLA2 (Src like adaptor 2)
- SMAD2 (SMAD family member 2)
- SOS1 (SOS Ras/Rac guanine nucleotide exchange factor 1)
- SRC (SRC proto-oncogene, non-receptor tyrosine kinase)
- STAT1 (signal transducer and activator of transcription 1)
- STAT3 (signal transducer and activator of transcription 3)
- STAT4 (signal transducer and activator of transcription 4)
- STAT5A (signal transducer and activator of transcription 5A)
- STAT5B (signal transducer and activator of transcription 5B)
- STAT6 (signal transducer and activator of transcription 6)
- SYK (spleen associated tyrosine kinase)
- TUBA4A (tubulin alpha 4a)
- TUBB2A (tubulin beta 2A class IIa)
- TXK (TXK tyrosine kinase)
- TYK2 (tyrosine kinase 2)
- TYRO3 (TYRO3 protein tyrosine kinase)
- UBE2R2 (ubiquitin conjugating enzyme E2 R2)
- VAV1 (vav guanine nucleotide exchange factor 1)
- WAS (WASP actin nucleation promoting factor)
- WIPF1 (WAS/WASL interacting protein family member 1)
- YWHAB (tyrosine 3-monooxygenase/tryptophan 5-monooxygenase activation protein beta)
- YWHAZ (tyrosine 3-monooxygenase/tryptophan 5-monooxygenase activation protein zeta)
- ZAP70 (zeta chain of T cell receptor associated protein kinase 70)
